modification-dependent protein catabolic process
Xenopus tropicalis, Gene Ontology annotations

The chemical reactions and pathways resulting in the breakdown of a protein or peptide by hydrolysis of its peptide bonds, initiated by the covalent modification of the target protein.

Identifier: GO:0019941
Synonyms: modification-dependent protein breakdown; modification-dependent protein catabolism; modification-dependent protein degradation; modification-dependent proteolysis; modification-initiated protein catabolic process; modification-initiated protein catabolism
Parent terms: is a protein catabolic process; is a modification-dependent macromolecule catabolic process
Child terms with annotated genes: ubiquitin-dependent protein catabolic process (314); prenylated protein catabolic process (2); oxidation-dependent protein catabolic process (1)
Aspect: biological process
Further genes annotated only to more specific terms: 317
Evidence codes: IBA biological aspect of ancestor

Genes annotated directly: involved in, IBA (4):
- nedd8 (neural precursor cell expressed, developmentally down-regulated 8)
- uba52 (ubiquitin A-52 residue ribosomal protein fusion product 1)
- ubc (ubiquitin C)
- rps27a (ribosomal protein S27a)
